autosomal dominant nonsyndromic deafness 87
Drosophila melanogaster, Alliance of Genome Resources disease annotations

An autosomal dominant nonsyndromic deafness characterized by prelingual profound sensorineural hearing loss with inner ear anomalies, including cochlear maldevelopment, absence of the osseous spiral lamina, and/or an enlarged vestibular aqueduct that has material basis in heterozygous mutation in the PI4KB gene on chromosome 1q21.

Identifier: DOID:0070606
Synonyms: Deafness, autosomal dominant 87; DFNA87; PI4KB-RELATED CONDITION
Parent terms: is a autosomal dominant nonsyndromic deafness
Evidence codes: IEA electronic annotation

Associated genes (1):
- fwd (four wheel drive): implicated via orthology, IEA based on PI4KB (Hsa)
